# Allergic disposition

Organism: Homo sapiens
Source: Enrichr library DisGeNET
Set type: genes associated with a disease
Resource: https://www.disgenet.org

Genes (239):
ERVK-21, CAP1, ERVK-18, CDKN2B, PTGS2, SEMA4D, CD63, AREG, ALOX5, HLA-A, HLA-DRB5, SFTPD, CCL17, LGALS2, MT-CO1, IRF4, HLA-DRB1, MUSK, IL13, LOC102723407, CD28, FCGR2C, PCDH1, IL9, TIMD4,
IL4, HSPD1, GLO1, IL10, ADAM33, CCR3, IFNG, LNPEP, FCER1A, NOD2, ISG20, CCDC26, CCL5, IL5, CCL2, IL18R1, RTEL1, PLA2G1B, TNF, LGALS3, AIM2, SCGB1C2, HPGDS, GOLPH3, LYST,
IL2RA, RAPSN, KIT, IGHG3, FOXP3, TXN, CSF2, FCGR2A, IL9R, IL3, BDNF, GRIA1, NFKB1, POMC, TNFRSF9, MYD88, TGFBR2, YWHAZ, PTGDS, LOC102723971, HDC, ALDH7A1, GAB2, CD48, TAP1,
PIK3CG, PPIA, NOS1, PAK1, GRAP2, F2RL1, HLA-DQA1, LY96, CD80, ITGAL, MAPK14, FLAD1, IRF1, SCP2, CTNNA3, TRL-TAG1-1, IL2, DOCK8, AOC1, CXCL8, NAT1, SPINK5, NAT2, VDR, IL16,
DSG1, HLA-DRA, TIMELESS, GRHL3, GLB1, GBA1, MET, ERVK-19, TLR9, NPSR1, BRD4, COL6A5, SCGB1A1, IL6, TNC, STAT6, ITGB3, HACD1, IGF2, LTA4H, CCL22, ERVK-7, ARHGEF5, SLC26A4, SPP1,
VIP, MGLL, MS4A2, MT-CO2, FEV, CTAA1, AIMP2, RENBP, ERVK-24, IGH, SERPINE1, SERPINB2, CEBPB, CRK, LCT, CFTR, IL33, TLR4, IL18, MERTK, LALBA, FLG, CCR4, S100A4, IFNL3,
SERPINB6, PLA2G6, PIK3CD, TSLP, RNF19A, TRBV20OR9-2, MAPK1, SLC3A2, PLA2G2A, TLR3, KLK5, IL19, E2F6, ERVK-10, PLAU, IFNA13, ELOVL2, LTBR, NLRP3, WG, TAP2, ACP1, IGHG2, TPI1, ADRB2,
IL17A, CD86, EBI3, RNASE2, AKR1B1, SORBS1, HAVCR1, VLDLR, IFNA1, FCGR2B, HRH1, GC, GPER1, STAT3, PLB1, ERVK-9, PTGDR2, PTGS1, SMPD1, ALOX5AP, CXCR3, CYSLTR1, HLA-DRB4, DDX6, GSDMC,
ASPG, AHSA1, CCL11, NLRP1, AGXT, ITGB2, ENPP3, NOD1, CTLA4, TLR2, DBNL, HP, SCGB1C1, AICDA, ICOS, TLR5, ERVK-25, IL1A, CLEC10A, RBM45, IGHV3OR16-7, TBX21, IGHV3-69-1, PSAT1, HLA-DQB1,
FCER2, DPP10, POLDIP2, CD14, ITGAX, NELFCD, LGALS1, ADAM8, ALB, GSTP1, IL4R, MTHFR, IGHE, ERVK-8
